Organism: Homo sapiens
Source: MSigDB 2026.2.Hs, Human Phenotype Ontology

Members (5):
- LARP7 (La ribonucleoprotein 7, transcriptional regulator)
- NR5A1 (nuclear receptor subfamily 5 group A member 1)
- OTX2 (orthodenticle homeobox 2)
- POLA1 (DNA polymerase alpha 1, catalytic subunit)
- TBCD (tubulin folding cofactor D)

Gene list: HP_RETRACTILE_TESTIS
Retractile testis. A testis that is located at the upper scrotum or lower inguinal canal and that can be made to descend completely into the scrotum without resistance by manual reduction but returns to its original position by the cremasteric reflex. [https://orcid.org/0000-0002-0736-9199, PMID:23061004, PMID:4380054]
Exact source: HP:0012646
